# RNA methylation

Organism: Candida parapsilosis CDC317
Source: Gene Ontology annotations
Aspect: biological process
Evidence codes: IEA electronic annotation

Posttranscriptional addition of a methyl group to either a nucleotide or 2'-O ribose in a polyribonucleotide. Usually uses S-adenosylmethionine as a cofactor.

Genes annotated directly: acts upstream of or within, IEA (4):
- CPAR2_200570 (21S rRNA (uridine2791-2'-O) methyltransferase)
- CPAR2_202170 (rRNA (cytosine-C5-)-methyltransferase)
- CPAR2_205180 (tRNA (cytosine-5-)-methyltransferase)
- CPAR2_800710 (rRNA (cytosine-C5-)-methyltransferase)

Further genes annotated to more specific terms (7):
CPAR2_209610, CPAR2_807780, CPAR2_407650, TRM1, ABP140, CPAR2_702780, CPAR2_601560

Identifier: GO:0001510
Parent terms: is a RNA modification; is a macromolecule methylation
Child terms with annotated genes: tRNA methylation (5); rRNA methylation (1); RNA (guanine-N7)-methylation (1)
